# tRNA (cytidine(4)/adenine(4)-2'-O-ribose)-methyltransferase activity

Organism: Canis lupus familiaris
Source: Gene Ontology annotations
Aspect: molecular function
Evidence codes: IEA electronic annotation

Catalysis of the reaction: cytidine(4) in tRNA + S-adenosyl-L-methionine = 2'-O-methylcytidine(4) in tRNA + S-adenosyl-L-homocysteine + H+. Acts on  cytidine(4) on tRNAPro and tRNAGly(GCC), and on adenosine(4) in tRNAHis.

Genes annotated directly (1):
- TRMT13 (tRNA methyltransferase 13 homolog): enables, IEA

Identifier: GO:0140386
Parent terms: is a tRNA (adenine) methyltransferase activity; is a tRNA (cytidine) methyltransferase activity
